Gene list: Atrial septal defect ostium secundum
Species: Homo sapiens
Database: Enrichr library Rare Diseases AutoRIF ARCHS4 Predictions
Set type: genes associated with a disease
Resource: https://amp.pharm.mssm.edu/geneshot/

Genes (200):
AADAC, ABCB11, ABCB4, ABCC6, ABCG8, ACIN1, ACOT12, ACOX2, ACSM5, ADH1A, ADH1C, ADH4, ADH6, AFM, AGXT, AGXT2, AKR1C4, ALB, ALDH4A1, AMBP, AMDHD1, ANG, ANGPTL3, AOX1, APCS,
APOA5, APOC1, APOC2, APOC3, APOC4-APOC2, APOF, APOH, ARG1, ASGR2, ATXN2L, BAAT, BHMT, BHMT2, C2, C3, C3P1, C4A, C4B, C4BPA, C6, C8A, C8B, C9, CERS2, CES2,
CFHR2, CFHR3, CFHR4, CFHR5, CGNL1, COL18A1, CPB2, CYP2A6, CYP2C18, CYP2C8, CYP2C9, CYP2D6, CYP2E1, CYP2J2, CYP4A11, CYP4A22, CYP4F2, CYP8B1, DNM2, DPYS, EIF4G1, ENTPD5, EPHX1, F11, F12,
F13B, F2, F7, F9, FGA, FGB, FGL1, FMO3, FTCD, FURIN, G6PC1, GATA6, GBP7, GJB1, GLYCTK, GNMT, GYS2, H6PD, HABP2, HAO1, HAO2, HGD, HGFAC, HNF4A, HPD,
HPN, HPR, HPX, HRG, HSD17B6, ILRUN, INHBC, ITIH1, ITIH3, ITIH4, KDM5C, KHK, KHNYN, KNG1, LONP1, LPA, MASP2, MAT1A, MBL2, MFN2, MGAT4B, MMP15, MOGS, MST1, MTARC2,
MTND4P20, MYH6, MYL4, MYL7, MYO18A, NAT2, NOP9, NPLOC4, NR1H4, NR1I2, NUCB1, OAF, ORM1, ORM2, OTC, PAH, PCK2, PHRF1, PKP2, PLG, PLGLB2, POM121, PON1, POPDC2, POR,
PROC, PRODH2, PRRC2A, RBP5, REEP6, RP11-415I12.2, RP4-608O15.3, RP5-966M1.6, SAA4, SCARB1, SEC16B, SERPINA1, SERPINA4, SERPINA5, SERPINC1, SERPINF2, SHMT1, SLC10A1, SLC12A4, SLC22A1, SLC22A7, SLC25A47, SLC26A1, SLC28A1, SLC2A2,
SLC38A10, SLC38A3, SLC39A14, SLCO1B1, SMG5, SRCAP, SULT2A1, SUPT6H, TAOK2, TAT, TBC1D2B, TDO2, TGOLN2, TMPRSS6, TRAPPC10, UBR4, UGT1A4, UGT2B10, UGT2B4, UGT2B7, UPF1, UROC1, VTN, ZC3H7B, ZDHHC5
